embryonic midgut chamber 1
Drosophila melanogaster, Alliance of Genome Resources curated wild-type expression

Anterior-most chamber of the embryonic midgut. The posterior boundary of this chamber results from the formation of the midgut constriction 1 in early stage 16.

Identifier: FBbt:00000453
Parent terms: is a embryonic midgut chamber

Genes expressed here (1):
- tkv (thickveins): (embryonic stage 16, RNA in situ) PMID:8044838
